Organism: Homo sapiens
Source: miEAA, NPInter precursor

microRNAs (1):
hsa-mir-411

microRNA set: NONHSAG052777
